# TRYPTOLINE

Organism: Homo sapiens
Source: Probes & Drugs

Targets (10):
- ACHE (acetylcholinesterase (Yt blood group)): biochemical pActivity 4.01
- ADRA2A (adrenoceptor alpha 2A): biochemical pActivity 5.8
- ADRA2B (adrenoceptor alpha 2B): biochemical pActivity 5.8
- ADRA2C (adrenoceptor alpha 2C): biochemical pActivity 5.8
- HTR2A (5-hydroxytryptamine receptor 2A): biochemical pActivity 5.42
- HTR5A (5-hydroxytryptamine receptor 5A): biochemical pActivity 5.5
- KDM4E (lysine demethylase 4E): biochemical pActivity 4.4
- NISCH (nischarin): biochemical pActivity 6.75
- NR2E1 (nuclear receptor subfamily 2 group E member 1): cellular pActivity 4.13
- REP: biochemical pActivity 5.69
